# Metachromatic Leukodystrophy (MLD)

Organism: Mus musculus
Source: SMPDB, Enrichment Map gene sets
Note: members projected from human orthologs

Genes (23):
- Acer1 (alkaline ceramidase 1)
- Acer3 (alkaline ceramidase 3)
- Arsa (arylsulfatase A)
- B4galt6 (UDP-Gal:betaGlcNAc beta 1,4-galactosyltransferase, polypeptide 6)
- Cerk (ceramide kinase)
- Degs2 (delta 4-desaturase, sphingolipid 2)
- Enpp7 (ectonucleotide pyrophosphatase/phosphodiesterase 7)
- Gal3st1 (galactose-3-O-sulfotransferase 1)
- Galc (galactosylceramidase)
- Gba1 (glucosylceramidase beta 1)
- Gla (galactosidase, alpha)
- Glb1 (galactosidase, beta 1)
- Kdsr (3-ketodihydrosphingosine reductase)
- Neu3 (neuraminidase 3)
- Plpp1 (phospholipid phosphatase 1)
- Sgms1 (sphingomyelin synthase 1)
- Sgpl1 (sphingosine phosphate lyase 1)
- Sgpp2 (sphingosine-1-phosphate phosphatase 2)
- Sphk2 (sphingosine kinase 2)
- Sptlc1 (serine palmitoyltransferase, long chain base subunit 1)
- Sptlc2 (serine palmitoyltransferase, long chain base subunit 2)
- Ugcg (UDP-glucose ceramide glucosyltransferase)
- Ugt8a (UDP galactosyltransferase 8A)

Identifier: SMP0000347
